Disease: scalp-ear-nipple syndrome
Species: Homo sapiens
Database: Rat Genome Database disease ontology annotations
Description: An ectodermal dysplasia characterized by cutis aplasia of the scalp, breast anomalies that range from hypothelia or athelia to amastia, and minor anomalies of the external ears that has material basis in heterozygous mutation in the KCTD1 gene on chromosome 18q11.2.
Identifier: DOID:0111550
Synonyms: Finlay-Marks syndrome; hereditary syndrome of lumpy scalp, odd ears and rudimentary nipples; SENS; SEN syndrome
Parent terms: is a autosomal dominant disease; is a hypospadias; is a ectodermal dysplasia; is a Muscle Hypotonia
Evidence codes: EXP inferred from experiment; IAGP association of genotype and phenotype; ISS sequence or structural similarity

Genes annotated directly (1):
- KCTD1 (potassium channel tetramerization domain containing 1): EXP from CTD; IAGP from ClinVar; IAGP from OMIM; 4 more
